# ct (cut)

Organism: Drosophila melanogaster
Source: TFLink, small-scale evidence

Targets (2):
- ey (eyeless): electrophoretic mobility shift assay [REDfly]; PMID 20965965, 31447264
- ss (spineless): electrophoretic mobility shift assay [REDfly]; PMID 20965965, 20727877; electrophoretic mobility shift assay [REDfly]; PMID 20965965, 20727877
